Organism: Homo sapiens
Source: ChEA3 tissue library, other lower GI
Content: genes co-expressed with the factor in samples of this tissue

Co-expressed genes (300):
BLTP1, USP34, ASH1L, RALGAPA1, SETX, NF1, ARID2, MGA, RNF169, MYCBP2, TET2, BIRC6, AC092881.1, DMXL1, SMAD2, UBR1, UBR5, FER, FBXL4, SPG11, SCAF8, TRIP12, STAG1, CPLANE1, UBR3,
DICER1, ZNF451, RP11-536C10.3, RLIM, DST, SETD2, HECTD1, BRWD1, MKLN1, MYO9A, EPG5, SMG1P3, ERCC6L2, ICE1, MED13, DYNC2H1, PRR14L, ZZZ3, BRD10, ZNF407, MBD5, TAS2R30, RICTOR, SMCHD1, DENND4C,
CRYBG3, ARFGEF1, MDN1, JMJD1C, DDHD1, ZBTB37, PHF20L1, PHF3, USP24, ATM, ERCC6, ASCC3, FBXO38, CLN5, TRIP11, WDFY3, ATF7IP, TASOR2, CLTC, RIF1, DOCK7, PIK3C3, AQR, ATAD2B, RAB3GAP2,
UTRN, ARHGEF12, CLASP2, WDR7, DOP1A, ALMS1, LRBA, PDS5A, DDX18P1, SMG1, INVS, HERC1, ZNF638, ZNF460, ATG2B, LRP6, UNC80, NCBP1, ANKRD17, PRDM5, CYB5R4, ZC3H11D, RTTN, DNAJC13, NIPBL,
TRPM7, ZFYVE9, ZNF644, SNX13, ZNF484, KIDINS220, KIAA0825, ARID1B, PCM1, MON2, TRAPPC11, DIP2B, NEGR1, RAPGEF6, BLTP3B, DENND4A, TOGARAM1, OTULIN, RANBP2, KLHL11, TPP2, WAPL, RAB11FIP1P1, N4BP2, NSD1,
KMT2C, PSMD10P1, ZNF148, ARHGAP5, SRD5A1, BPTF, CLOCK, MACF1, TPR, BMPR1A, TAS2R64P, CHD1, ZNF280D, PHC3, SBNO1, GADL1, ITPR2, ANAPC1, AL023806.1, DYRK1A, PPIP5K2, RAPGEF2, ZNF81, MAP3K4, VPS13C,
RELCH, VPS13B, FNIP1, CHD9, XPO4, VPS8, RP11-631M6.3, GAPVD1, UBR2, SHPRH, ARIH1, LYST, MLH3, RP11-631M21.7, RLF, RP11-274J7.3, TRAPPC3L, RC3H1, ZNF780A, KMT2A, ERBIN, RP11-749H20.3, ZMYM4, ZNF587B, KYNU,
USP15, CAND1, GPATCH2L, PCNX1, AC000367.1, FNDC3B, AHCTF1, ATP7A, FOCAD, CDK13, RP11-157K17.5, LIN7C, CEP192, RAD17P2, GDAP2, TNKS, TAS2R15P, HACE1, FGD6, TIGD1, PTPN4, ZNF292, ZNF518B, ACAP2, ANKRD50,
HBS1L, ZMYM2, MAB21L3, ZDBF2, AVL9, NOPCHAP1, LCLAT1, PSME4, UGGT2, MED13L, USP37, SP3, THADA, B4GALNT2, NCOA2, ATE1, RPAP2, QSER1, DDX18P5, ALPK1, CCDC169, LATS1, RP11-453N18.1, NPAT, NBAS,
POFUT3, MRTFB, RASA1, PBRM1, ZYG11B, RO60, RNF138P1, NRIP1, PRKDC, PIK3R4, PUS7L, COL10A1, ZNF91, ZFX, PDHA1P1, EVI5, CEP350, PPP6R3, MSH6, PIAS2, EPC2, FGF13, UBE3A, USP32, RPS6KC1,
TMEM14EP, INTS6, RABEP1, NUP205, ZNF207, NIN, BMPR2, ZSCAN30, PIK3C2A, TAS2R3, AFF4, PTPRG, AKAP11, CDK17, NHLRC2, ZNF594, VCPIP1, BRAF, SHOC1, ECPAS, ZNF800, SOS2, MAPK6P3, ZNF776, GNAI3,
ZNF480, DIS3, RALGAPA1P1, TAS2R50, TAS2R46, KAT6A, TBL1XR1, ZNF37A, AP002962.1, ADAM32, FRK, SLC2A3P4, TTC3, ZNF782, RBM12, RBM15, RYK, PCNX4, ATR, SNX25, VPS13D, ARMC8, USF3, CDC42BPA, ZNF254

Transcription factor: ZBED6 (zinc finger BED-type containing 6)
